Organism: Mus musculus
Source: RegNetwork

Targets (5):
- Apaf1 (apoptotic peptidase activating factor 1)
- Mycn (Mycn proto-oncogene, bHLH transcription factor)
- Rars1 (arginyl-tRNA synthetase 1)
- Rdh5 (retinol dehydrogenase 5)
- Tdg (thymine DNA glycosylase)

Regulator: Crabp2 (cellular retinoic acid binding protein II)
